Organism: Drosophila melanogaster
Source: FlyBase phenotype annotations (phenotypic class, or the anatomical structure affected)

Genes whose perturbation gives this phenotype (4):
- vtw (vertical wings): vtw<1> PMID:410901; vtw<2> PMID:410901
- flw (flapwing): flw<2> PMID:410901
- Mhc (Myosin heavy chain): Mhc<13>; Mhc<19> PMID:8056306; Mhc<13> PMID:8056306
- wupA (wings up A): wupA<hdp-2> PMID:10085296; wupA<hdp-3> PMID:8052239; wupA<hdp-2> PMID:1899228

Phenotype: muscle cell of dorsal longitudinal indirect flight muscle 45c
Any muscle cell (FBbt:00005074) that is part of some dorsal longitudinal indirect flight muscle 45c (FBbt:00058886).
Identifier: FBbt:00003365
Synonyms: DLM 45c cell; DLM4 cell; muscle cell of dorsal medial muscle 45c
Parent terms: is a dorsal longitudinal indirect flight muscle cell; part of dorsal longitudinal indirect flight muscle 45c
